Organism: Homo sapiens
Source: Harmonizome dataset COMPARTMENTS Text-mining Protein Localization Evidence Scores 2025
Set type: cellular component
Association: protein-cellular component associations from automated text-mining of biomedical literature
Measurement: association by text-mining

Genes (1000):
PPARG, PPARA, PPARD, ACOX1, PPARGC1A, INS, ACOX3, PEX5, SREBF1, ADIPOQ, XPR1, ABCD3, NR1H4, LEP, PEX19, PEX11A, LPL, PEX7, CD36, PEX3, IL6, PEX6, SCARB1, SIRT1, ABCD1,
EHHADH, CPT1A, TNF, PEX10, AKT1, SCARB2, PEX13, FABP4, IL1B, MTOR, SCD, PEX16, UCP1, SLC2A4, GPX3, GPX2, GPX7, PEX12, GNPAT, GPX8, PNPLA2, GPX5, GPX6, TGFB1, PEX2,
NR1I2, HADHB, LIPE, RXRA, GOT2, CPT2, PEX14, GCG, HMGCR, GAPDH, PIK3CG, NR1I3, ACADM, PIK3CA, PIK3CB, PEX11B, FGF21, GPR55, PTGS2, PPARGC1B, ACSL1, UCP2, CCL2, FBF1, ACAA1,
ACACA, MLXIPL, ACOX2, AGPS, NFE2L2, TP53, CYP7A1, ABCA1, PDK4, INSR, IL10, DGAT1, HIF1A, GPT, ESR1, FABP1, XDH, CEBPA, PLIN1, SYCP2, APOE, TFAM, IRS1, HMOX1, ECHS1,
FOXO1, IFNG, ACADL, JUN, TLR4, PEX26, STAT3, NFKB1, IGF1, G6PC1, ANGPTL4, CYP2E1, DNM1L, RETNLB, AHR, GSR, PLIN2, SREBF2, NR1H3, RETN, BCL2, SLC27A2, ESRRA, UCP3, ACADVL,
CYCS, PIK3C3, AGXT, NRF1, DGAT2, ADIPOR1, APOB, IDH1, ADIPOR2, ACLY, MYC, APOA1, PXDNL, CASP3, IDH2, CTNNB1, HMGCS2, SLC27A1, FIS1, CREB1, APOC3, MGLL, SLC25A17, AASDH, PPIG,
CPT1B, FABP5, SOD2, FADS2, SIRT3, GABARAPL1, ACBD5, TRPV1, NANOS3, CRAT, KCTD11, IL4, GABARAPL2, ACSL5, ULK1, NBR1, RARS1, IL1A, FAR1, CPT1C, DAO, PHYH, G6PC3, CXCL8, ATG7,
LOX, PCK1, ACSL4, MFN2, KEAP1, ACAA2, G6PC2, ATG5, ACOT8, CROT, GPR119, AMACR, PTEN, ABCD2, PINK1, CD4, ABCG1, PXMP2, PKM, PRDM16, MUSK, MTTP, ECI2, FOXO3, ELOVL5,
MAVS, DNAH8, BECN1, ACSL3, MFF, ACSL6, NOX4, MAPK3, MMP9, H6PD, ACE, SQSTM1, SOD1, SLC2A1, DPP4, CD8A, GSK3B, PRKACB, PRKACG, BAX, GLP1R, VCAM1, MAP4K2, FABP3, PEX11G,
ICAM1, LPIN1, HPGDS, NCOR1, CS, SLC5A2, HSPA4, PEX5L, HADHA, SLC25A20, PNPLA3, RARA, CYBB, NR0B2, EPHX2, HADH, EGFR, NAMPT, HAO1, LEPROT, STK11, HMGCS1, TINAGL1, ELOVL6, IRS2,
ACOT4, PRODH, CYP4A11, SLC2A2, MFN1, PLIN5, CCND1, ACADS, SERPINE1, MLYCD, GPX4, ACO2, HSP90AA1, ACO1, FFAR4, ACSS2, ALDH3A2, IL18, ECH1, TOMM20, ATG12, CIDEA, GLRX, IL13, POMC,
HDAC9, MAPK8, SLC27A5, GPR18, HSP90AB1, SLC27A4, APEX1, CYP3A4, MGAM, PCDHA4, ABCD4, NFKBIA, CIDEC, VDAC1, TFEB, NAPEPLD, BNIP3, ACACB, EGF, CYP27A1, AWAT1, ADRB3, ECI1, NQO1, RUNX2,
IL2, LIPC, ACOT1, NR1D1, GRHPR, TLR2, RPS6KB1, ALOX15, FNDC5, NR3C1, DBI, ELOVL1, FFAR1, APP, STAT1, KLK15, DECR2, DUOX1, CEBPB, BAAT, ESR2, PAOX, RIGI, CYP8B1, BDNF,
SRC, ABHD5, PRDX1, CYP1A1, BMAL1, GHRL, CD300C, PTPN1, EDN1, COX4I1, FFAR2, PRKN, PNLIP, PRDX4, MYB, HAO2, PRDX3, MDH2, NUDT7, GPBAR1, CASP1, SIRT5, FABP2, CCR2, BNIP3L,
PCK2, NOX1, APOA2, MAP3K5, ACOT2, BCL2L1, PXMP4, ABCG5, LDHA, HOGA1, PGK1, CALCOCO2, BGLAP, RB1CC1, MYH14, ESRRG, FOS, FN1, ACSS1, SOCS3, DNM1, PECR, LONP2, MYD88, MOCS2,
ABCB11, GPAM, ATG3, CEBPD, CALM3, IKBKB, AGTR1, SMAD3, HSPA5, CCL5, GK, ZNF346, FGF7, IRF3, ATM, NANOS2, STAT6, AKR1B1, AOX1, ELOVL3, CYP7B1, CYP2B6, KRTAP11-1, SOD3, FGF10,
GK2, IFNB1, PIPOX, TIMP1, MUL1, ALOX5, EPAS1, FDPS, CETP, FGF18, ELOVL2, JAK2, MRC1, ABCG8, FGF9, OPTN, APOA5, FGF5, CYP2C9, FGF20, FGF6, FGF4, ATF6, DDO, FGF17,
FGF16, FGF22, RXRB, FGF3, CYP1A2, FGF8, TYSND1, MIEF2, GPT2, GSTK1, CYP19A1, CALML3, HDAC3, MVK, PCDHB16, XBP1, THRB, PARP1, SIRT6, ERN1, CALML4, HSPA8, CALML5, CALML6, FDFT1,
RARB, EIF2AK3, CSF2, ATG13, ACBD4, NFE2, KLB, MMP2, SLCO6A1, EP300, MPO, IDE, FOXP3, GABARAP, NCOA1, NRIP1, RARG, FGF19, NLRP3, PON1, MAP1LC3B, DUOX2, CASP9, TPI1, ATG14,
FFAR3, CCN2, IFIH1, SIRT2, EGR1, HOOK2, LDLR, ADH5, FUNDC1, CD68, IRF1, ATG16L1, SNCA, HMGCL, RXRG, METAP1, DDIT3, ARG2, SLC22A5, IFNA1, ITGAM, ALDH18A1, DIO2, PLIN3, TSC2,
IGF1R, LAMP1, RPTOR, VLDLR, SIRT4, VAPB, SQLE, DNMT1, PRDX2, TXNIP, FAR2, CD274, HMGB1, HNF1A, TXNRD2, MIURF, IGF2, KAT2B, CASP8, PTGES, PYY, BSCL2, TKT, STAT5B, LGALS4,
SELE, ERBB2, NPY, TM6SF2, H3-3B, UGT1A6, GCLC, CAV1, PER2, NPC1L1, ZNF260, MSTN, CDKN2A, HSD11B1, ELOVL4, APOC2, SLC27A6, H3-4, H3C7, TBK1, RHEB, LCAT, ACAD11, CXCL1, H3C13,
SMAD2, H3-5, H3-7, CDPF1, ANGPTL3, NR4A1, PTGS1, ATG10, DHX58, HDAC1, LOC102724560, WIPI1, PCSK9, FABP6, ATF4, ABCB4, DAND5, COL1A1, UGT1A1, PCNA, PGR, SLC10A2, SCGB1D1, PLIN4, SLC35A2,
GSTP1, PMVK, INSIG1, TXN2, STAT5A, NCF1, PIK3R4, KAT2A, NGF, TRAF6, NR3C2, UGT1A4, KLF4, ALDH2, MAOB, RELA, CYB5A, CYP4F3, TXNRD1, USP30, NUDT19, AKT2, FTO, PLA2G4A, FABP7,
CCL3, CD44, IDI1, ABCG2, RBP4, CRY1, SLC10A1, DECR1, FBP1, PTPRC, AMY2A, SIRT7, MPV17, TKTL1, MAPK1, HMGA1, OLR1, AGRP, EIF2AK2, GGPS1, MT1E, ATG101, CKM, CYB5B, SDHC,
TLR9, GABPB1, UGT1A10, NPC1, ANXA5, TKTL2, CALR, FZR1, SCD5, THRSP, ACADSB, PTGIS, UGT1A7, MAOA, PLTP, VAPA, TLR3, CYP1B1, CREBBP, HPRT1, BACE1, CDK4, CANX, CYP2J2, MAF,
PFKM, NOX5, UGT1A8, CTLA4, KDR, CXCR4, CRABP2, TBL1X, PGK2, SDHB, TNFSF11, ABCB1, CYP2C19, NR1H2, TNFRSF1A, CXCL12, CYP2C8, PFKFB3, ACOT12, HSPA9, RHOT1, GOLPH3, NKRF, CKMT2, IL22,
HCAR2, IDO1, OSBP, SLC7A1, CKB, CAMKK2, GDAP1, LPCAT3, VPS13D, CD40, CYP4F2, CKMT1B, CSF1, BDH1, SRXN1, TRIM37, MAP2K1, AMBRA1, CD163L1, IL5, PLG, VCP, ACHE, RHOA, CD86,
PYGL, DHRS4, AMY1B, IRF7, GPAT4, SHMT1, AMY2B, CISH, LCN2, CCNL2, IGFBP1, SOAT1, CLOCK, IL33, GPD1, CCR5, BRCA1, CCL4, CDK2, CYBA, APLN, MYOD1, MAP1S, SDHA, PNPLA8,
ITGAX, NR5A2, MMP3, PARK7, MAPK14, AGPAT2, HSDL2, GET3, PTGER4, BRAF, E2F1, SCAP, CLYBL, ACOT6, NANOS1, B3GAT2, DNAJB1, UVRAG, PHGDH, CD163, JAK1, KLF15, AGER, NAAA, BCL2A1,
PJVK, MMP1, SLC2A3, TOMM70, MC4R, DHRS11, SPTLC1, TCHP, SOX9, FASLG, MARCHF5, SMAD4, MAP1B, CYP2C18, AQP7, SEC61A1, NPPA, EIF2S1, GLUL, CHUK, BCL2L11, OGDH, PFAS, CX3CR1, ENO1,
TAC4, EPHX1, RAB5A, CD34, PPIF, CYP51A1, DHCR7, RBP1, CSF3, GLB1, COX4I2, AKR1D1, THBS1, IAPP, OCLN, ALDH1A1, MDM2, IDH3A, TRPA1, THRA, PRDX5, CUL3, TFRC, FBXO32, LPIN2,
PYGB, CREB3L3, PECAM1, TBP, EIF4EBP1, NR4A2, PDK2, MCL1, PYGM, TAX1BP1, ALDH9A1, CDK5, VSIG2, SPTLC2, RIMBP2, PTGDS, CRTC2, SLC25A19, DHCR24, MYF5, CYP26A1, PRL, MAP1LC3A, PRKCA, ETFDH,
CTSB, CRY2, KL, GCLM, ADCY10, KLF2, PRKAA2, INSIG2, CXCL9, HSD3B7, MBOAT7, DR1, ADH1A, GLS2, CYP4A22, SLC16A1, EXOSC4, CDK1, STX17, RPS6KB2, YY1, FGFR4, GSTA1, BMP2, TREM2,
TMEM135, RAB18, KDELR1, PLA2G2A, ATF3, LIPG, VNN1, PLPP2, ACOT13, SHMT2, SORD, AGPAT3, GPAT3, CD80, ABCC2, FOXO4, ATG4B, SPTLC3, CYP17A1, REL, SLC16A3, CX3CL1, SLC5A1, CTSD, MAPT,
IL1R1, BIRC5, PCDHA6, LAMP2, IRAK1, ALDH7A1, ACE2, AKR1C3, TNFRSF10B, SHBG, SOCS1, CRABP1, TALDO1, NOX3, GATA3, MERTK, TLR7, PDCD1, SPAST, CTSS, PTGIR, BBOX1, PLEK, CYP39A1, THY1,
MAT1A, HDAC2, VPS35, NCF2, EEF1A1, PLPP3, HSD17B13, TJP1, CRYZ, HSD11B2, MCAT, ABHD6, TERT, RMDN3, CAMK4, SNAI1, EIF2AK4, G0S2, TNFRSF11B, MMUT, TOMM40, SOX2, IL15, GYS2, SP7,
HSPD1, FOXM1, HDAC6, PSEN1, IKBKE, DHFR, GCGR, ULK2, GUSB, ITPR1, SULT2A1, POU5F1, MVD, YAP1, NCOA2, PTRH2, TRIM26, AHSG, RARRES2, FOXA2, RSAD2, HPGD, AGPAT1, MMP13, IGFBP3,
GSTM1, ACSM3, GPER1, DNMT3A, SLC1A5, ASS1, PLEK2, PARL, SLC25A1, SESN2, TBC1D4, SLC16A4, MYH6, PCDHGA5, MCU, NPC2, KHK, ATP4A, EZH2, B2M, UGT1A9, CFTR, BMP7, RETREG1, DAGLA,
ATAD1, CYP27B1, GLRX2, SMAD7, IMMT, ATP12A, TSPO, SLC7A11, DICER1, NT5E, ADRB2, R3HCC1L, NUDT12, KRT18, GDF15, HSPB3, FAT1, GNRH1, ERLN, ACOT9, ITPR3, CCNA2, NCOA3, CDKN1B, EIF4E

Gene list: Peroxisome
A small organelle enclosed by a single membrane, and found in most eukaryotic cells. Contains peroxidases and other enzymes involved in a variety of metabolic processes including free radical detoxification, lipid catabolism and biosynthesis, and hydrogen peroxide metabolism. (Gene Ontology, GO_0005777)
Link: http://amigo.geneontology.org/amigo/term/GO:0005777
